Organism: Mus musculus
Source: miEAA, KEGG mature

microRNAs (140):
mmu-miR-1927 mmu-let-7i-5p mmu-miR-30e-5p mmu-miR-1933-3p mmu-miR-541-5p mmu-miR-3470b mmu-miR-582-5p mmu-miR-466k mmu-miR-1961 mmu-miR-7a-1-3p mmu-miR-511-3p mmu-miR-155-5p mmu-miR-425-5p mmu-miR-329-3p mmu-miR-297b-5p mmu-miR-9-5p mmu-miR-466d-3p mmu-miR-466e-5p mmu-miR-19b-3p mmu-miR-466i-3p mmu-let-7c-5p mmu-miR-301b-3p mmu-miR-3064-5p mmu-miR-1971 mmu-miR-674-5p
mmu-miR-691 mmu-miR-297b-3p mmu-miR-3086-3p mmu-miR-148b-3p mmu-miR-3473d mmu-miR-3967 mmu-miR-7b-5p mmu-miR-362-5p mmu-miR-181b-5p mmu-miR-297c-5p mmu-miR-1897-5p mmu-miR-687 mmu-miR-683 mmu-miR-3073a-5p mmu-miR-568 mmu-miR-669b-5p mmu-miR-150-5p mmu-miR-741-3p mmu-miR-1264-3p mmu-miR-875-3p mmu-miR-181c-5p mmu-miR-292a-5p mmu-miR-182-5p mmu-miR-1894-3p mmu-miR-149-5p
mmu-miR-466i-5p mmu-miR-466c-3p mmu-miR-346-5p mmu-miR-712-5p mmu-miR-883b-5p mmu-miR-466d-5p mmu-miR-3098-3p mmu-miR-369-3p mmu-miR-344d-3p mmu-miR-467f mmu-miR-297a-5p mmu-miR-669m-3p mmu-miR-466f-3p mmu-miR-466a-3p mmu-miR-692 mmu-miR-466m-3p mmu-miR-1187 mmu-miR-669f-3p mmu-miR-664-3p mmu-let-7f-5p mmu-miR-98-5p mmu-miR-466p-5p mmu-miR-148a-3p mmu-miR-129-5p mmu-let-7b-5p
mmu-miR-466a-5p mmu-miR-3473c mmu-miR-181d-5p mmu-miR-34b-5p mmu-miR-190a-5p mmu-miR-324-3p mmu-miR-133a-3p mmu-miR-181a-5p mmu-miR-136-5p mmu-miR-470-5p mmu-miR-223-3p mmu-miR-17-5p mmu-let-7d-5p mmu-miR-15a-5p mmu-miR-882 mmu-miR-1943-5p mmu-miR-290a-5p mmu-miR-686 mmu-miR-344e-3p mmu-miR-3065-5p mmu-miR-5127 mmu-miR-3110-5p mmu-miR-153-3p mmu-miR-7a-5p mmu-miR-26a-5p
mmu-miR-410-3p mmu-miR-466o-3p mmu-miR-883a-5p mmu-miR-758-3p mmu-miR-207 mmu-miR-374b-5p mmu-miR-466p-3p mmu-miR-703 mmu-miR-467g mmu-miR-187-3p mmu-miR-3473a mmu-miR-24-3p mmu-miR-362-3p mmu-miR-142a-3p mmu-miR-3057-5p mmu-miR-876-5p mmu-miR-466l-5p mmu-miR-3074-5p mmu-miR-203-3p mmu-miR-384-3p mmu-let-7a-5p mmu-miR-124-3p mmu-miR-185-5p mmu-miR-152-3p mmu-miR-466b-3p
mmu-miR-1198-5p mmu-miR-3087-3p mmu-miR-1960 mmu-miR-3085-3p mmu-miR-466n-3p mmu-miR-694 mmu-miR-466e-3p mmu-miR-1981-5p mmu-miR-764-5p mmu-miR-5121 mmu-let-7e-5p mmu-let-7g-5p mmu-miR-5125 mmu-miR-31-5p mmu-miR-7a-2-3p

microRNA set: Pancreatic secretion
